AMPA glutamate receptor clustering (GO:0097113)
Homo sapiens, miEAA, GO Annotations indirect mature

microRNAs (49):
- hsa-miR-4786-5p
- hsa-miR-3613-3p
- hsa-miR-449a
- hsa-miR-6790-5p
- hsa-miR-297
- hsa-miR-4657
- hsa-miR-128-1-5p
- hsa-miR-552-3p
- hsa-miR-891a-3p
- hsa-miR-375-3p
- hsa-miR-3659
- hsa-miR-1251-3p
- hsa-miR-769-5p
- hsa-miR-5693
- hsa-miR-140-3p
- hsa-miR-5194
- hsa-miR-574-5p
- hsa-miR-128-2-5p
- hsa-miR-1238-3p
- hsa-miR-4491
- hsa-miR-1908-5p
- hsa-miR-3158-3p
- hsa-miR-34a-5p
- hsa-miR-6781-5p
- hsa-miR-125a-3p
- hsa-miR-449b-5p
- hsa-miR-670-3p
- hsa-miR-423-5p
- hsa-miR-4446-3p
- hsa-miR-199a-5p
- hsa-miR-10a-5p
- hsa-miR-567
- hsa-miR-4743-5p
- hsa-miR-223-5p
- hsa-miR-34c-5p
- hsa-miR-6734-5p
- hsa-miR-3688-5p
- hsa-miR-3184-5p
- hsa-miR-4658
- hsa-miR-4705
- hsa-miR-31-3p
- hsa-miR-6738-5p
- hsa-miR-4668-5p
- hsa-miR-449b-3p
- hsa-miR-5088-5p
- hsa-miR-299-3p
- hsa-miR-548au-3p
- hsa-miR-1914-3p
- hsa-miR-199a-3p
